# 6,7-dimethyl-8-ribityllumazine synthase activity

Organism: Escherichia coli K-12
Source: Gene Ontology annotations
Aspect: molecular function
Evidence codes: IBA biological aspect of ancestor; IDA direct assay; IEA electronic annotation

Catalysis of the reaction: 3,4-dihydroxy-2-butanone-4-phosphate + 5-amino-6-ribitylamino-2,4(1H,3H)-pyrimidinedione = 6,7-dimethyl-8-ribityllumazine + phosphate.

Genes annotated directly (1):
- ribE (6,7-dimethyl-8-ribityllumazine synthase): enables, IDA PMID:8969176; IEA; IBA

Identifier: GO:0000906
Parent terms: is a transferase activity, transferring alkyl or aryl (other than methyl) groups
